Structure: proximal medullary amacrine neuron Pm9-10
Species: Drosophila melanogaster
Database: Alliance of Genome Resources curated wild-type expression
Description: Proximal medullary wide-field amacrine neuron that arborizes extensively in medulla layers M9 and M10. The terminals in the medulla form both pre- and post-synaptic terminals (Morante and Desplan, 2008).
Identifier: FBbt:00110134
Synonyms: Pm9-10
Parent terms: is a adult optic lobe neuron; is a proximal medullary amacrine neuron; is a optic lobe wide-field columnar neuron

Genes expressed here (1):
- ey (eyeless): (adult stage, in situ reporter) PMID:18403201
